Organism: Canis lupus familiaris
Source: Gene Ontology annotations
Aspect: biological process
Evidence codes: IBA biological aspect of ancestor; IEA electronic annotation

Genes annotated directly (1):
- APOC3 (apolipoprotein C3): involved in, IEA; IBA

Genes annotated directly: involved in, IBA; IEA (17):
ABCG4 ABCG5 ABCG8 ANGPTL3 APOA2 APOB CYP7B1 EPHX2 LIPC LIPG MTTP NPC1 NPC1L1 NR1H4 PLA2G12B TTC39B TTC39D

Genes annotated directly: involved in, IEA (29):
- RILP (Rab interacting lysosomal protein)
- SOAT1 (sterol O-acyltransferase 1)
- CYP39A1 (cytochrome P450 family 39 subfamily A member 1)
- PLA2G10 (phospholipase A2 group X)
- PLPP6 (phospholipid phosphatase 6)
- APOA1 (apolipoprotein A1)
- MED13 (mediator complex subunit 13)
- LDLRAP1 (low density lipoprotein receptor adaptor protein 1)
- APOA5 (apolipoprotein A5)
- HSDL2 (hydroxysteroid dehydrogenase like 2)
- LIMA1 (LIM domain and actin binding 1)
- MYLIP (myosin regulatory light chain interacting protein)
- LRP5 (LDL receptor related protein 5)
- HNF4A (hepatocyte nuclear factor 4 alpha)
- APOE (apolipoprotein E)
- ABCG1 (ATP binding cassette subfamily G member 1)
- EHD1 (EH domain containing 1)
- ABCA1 (ATP binding cassette subfamily A member 1)
- DGAT2 (diacylglycerol O-acyltransferase 2)
- LDAH (lipid droplet associated hydrolase)
- ABCA5 (ATP binding cassette subfamily A member 5)
- SOAT2 (sterol O-acyltransferase 2)
- APOA4 (apolipoprotein A4)
- LAMTOR1 (late endosomal/lysosomal adaptor, MAPK and MTOR activator 1)
- NR1D1 (nuclear receptor subfamily 1 group D member 1)
- ABCB11 (ATP binding cassette subfamily B member 11)
- OSBPL1A (oxysterol binding protein like 1A)
- CYP7A1 (cytochrome P450 family 7 subfamily A member 1)
- DCTN1 (dynactin subunit 1)

Genes annotated directly: involved in, IBA (4):
LOC607038 LPL NR1H2 PNLIPRP3

GO term: cholesterol homeostasis
Any process involved in the maintenance of an internal steady state of cholesterol within an organism or cell.
Identifier: GO:0042632
Parent terms: is a sterol homeostasis
